Gene list: POLR2A H1-hESC hg19
Species: Homo sapiens
Database: Enrichr library ENCODE TF ChIP-seq 2015
Set type: target genes near binding peaks of a transcription factor in ChIP experiments
Resource: http://genome.ucsc.edu/ENCODE/downloads.html

Genes (2809):
PIGK, LOC100507266, CDA, COMMD2, C11ORF48, FOXN2, SPATA7, VPS33A, LLPH, PDHB, SYNGR2, COPS5, TRPC5, CHST3, TRAFD1, ANXA9, MLNR, ZDHHC21, OR7E5P, THAP11, SUMO1P3, IRF2BPL, EDRF1, MRPL33, CS,
TRIQK, FAM222B, CMTR1, ADD1, GPN3, ERI2, ZNF112, ACTN2, ZFYVE1, CLUHP3, PUSL1, ZNF271P, RGPD4, UVSSA, PTPN9, MVB12B, LAD1, SOX14, LOC646626, EMILIN3, GALNT12, LSM3, ZNF599, PAXBP1-AS1, ZNF454,
PBXIP1, NOL8, NRBP2, GFUS, CRACR2B, AR, SLC5A6, NFYA, USP44, PYCR3, LGALS3BP, CTNS, PCMTD2, EFCAB14, MYCBP2, QNG1, GSS, FAM161B, MRPL52, CPNE4, CDH6, TUSC2, PRDM10-DT, MYBPC2, GALNT16,
SAFB2, GOSR1, IFT88, DCAF6, RNF25, NANOS1, LOC400657, ATP10D, ZNF74, ULBP3, DICER1-AS1, HNRNPH3, ATP23, COX16, IFT70B, CASP8, TTC12, SPATA6, TRAF2, LPIN3, ANO10, KIF22, NAP1L4, SLC50A1, NOP2,
TMEM107, RHOV, DNAJB2, KIF5C, UNC5D, YBEY, TRAPPC6B, TERF2, ARAP1, SCO1, SIRAL1, TASP1, PSMG3-AS1, VPS25, TIPARP-AS1, ZNF582, PCDHB10, OR51I2, CDADC1, OAZ1, EIF2B3, ACTR2, CELSR1, RAB4A, MAP4K1,
KANK2, FAHD2B, RNF43, LOC100505761, ZNF155, ZNF883, PKN1, ITGAV, KIF7, LOC653061, PES1, DHX38, BCAS4, TNFRSF10A, BLMH, SLC1A1, ACOT9, CWF19L1, FBXO3, APCDD1, L3HYPDH, QRSL1, SKP1, CPD, ESYT2,
GP1BA, PWWP3B, CYP4V2, DPY19L4, STMND1, SYT9, SNX11, ARMC2, AAK1, TP53BP1, TXNRD2, MRPS18A, TMEM143, PIGX, SLC7A6OS, RHBDL1, HPSE, APIP, RHOT2, ANP32A, NXPH2, HINT2, WDR26, ZNF266, FAM47E-STBD1,
RIBC2, CFAP91, POU5F1P4, MIR4710, DDB2, TMEM278, SMG5, SYN1, SNORD36A, ADAM28, DDX19A, PCSK9, QARS, DHH, MIR484, INIP, CIMIP5, LOC339803, UBE3A, NOLC1, SLC10A4, CDKL3, ZNF578, MXD4, PHKG2,
FBXO46, COMMD1, ERCC3, TRPC4AP, SNX24, PLEKHM2, PHAX, PHKA1, HSPA5, MTMR7, COPS7B, PPWD1, DYRK2, LOC100131347, LOC100505687, TTC21A, HSDL2, AGO1, CYSTM1, ENPP2, PPM1G, PCBD2, UBA52, C1S, C2CD2,
ZBTB3, GOLGA6L9, PARD6B, CHCHD2, SLC66A2, LOC729668, GNB1, BRME1, RCAN2, LOC728739, CARHSP1, MRPL22, HNRNPR, SLC37A2, SAR1B, MRM1, LPAR2, RSPO4, FYRD1, KDM3A, BBLN, HGH1, CPEB2, DACT1, CNTN4,
PRKRIP1, MRPL20, SF3B5, COLGALT1, NUCLEOLIN, IL17D, AREL1, YIPF6, ITGA4, DGAT1, CRTC1, SCAND2P, INTS4P2, ZNF426, MAGED4, RYR1, MANBA, PMPCB, TIMM44, NUP155, ZCCHC9, RING1, SNX14, OLFML2B, KRAS,
PLEKHG1, ZNF566, NUP93, IFITM5, CDC42SE2, CIAPIN1, ZNF763, MYOCD, PKP2, SLF1, TMEM203, RSKR, CLEC16A, KPTN, SPIB, PSMA5, STRN, PIN1, C1D, C11orf52, CALB2, DBF4B, LOC400752, DOLK, NUP188,
HMGCLL1, WARS2, UGGT1, BCL2L2-PABPN1, PACSIN2, LRRTM4, IGHMBP2, PRH1, SEMA3G, MCOLN3, CDK9, LOC100129250, SNORD116-23, ZAR1, LSM1, SNX6, ANAPC11, CYB561D2, ZBTB43, SLX1B, CAB39, ZNRF1, LOC284385, METTL25, AFAP1,
CAPZA1, REEP6, ARFIP2, CRLS1, PHF21A, ZNF701, SNX25, PGAP1, TAMALIN, RP1-177G6.2, FARSA, ARL2, HNRNPL, NEUROD4, PCDHGC3, GPRASP3, ATP1A2, LOC100505715, NPY1R, MIR512-1, MYO18A, KCNN3, MAPKAP1, TLCD4-RWDD3, ELOVL4,
GREM1, ZNF845, TNFRSF25, LOC646762, GTF2A2, ADAMTS6, PFKFB2, EIF2D, SUGP2, SLC25A12, PEX10, IL20RB, CD47, ABHD14A, ARHGAP27, SLC25A44, RHBDF1, SLC35E4, CYP2R1, PSME3, VPS26B, ZNF517, TRIM35, GOLGA5, ASGR1,
AAGAB, LOC100287616, ELOF1, SURF6, MTHFD1, BRK1, TM9SF2, RPAP2, MIR4767, RASSF7, E2F4, SLC61A1, ZNF614, GOLT1B, TRIM17, ADGB, POGLUT1, ATP2B4, S100A2, TAF5, GJA1, SHC2, ATG4B, KAZALD1, TM9SF1,
KDM2A, PPCS, INSIG2, RCHY1, SLC9B1, PWWP2B, RPP25L, MOAP1, CA12, PCDHA4, HAUS7, PPP3CA-DT, FANCE, MAN1A2, WWP2, ZNF408, FAM218A, ANKRD39, TRAPPC8, PRSS48, ALAS1, ERBB3, SPOCD1, NPPC, CINP,
NAALAD2, TEP1, SLC7A5, CLTA, CFAP410, ZFYVE9, SNRK, TRAPPC3, MIDEAS, ATP1B2, KDM1B, THAP9, ZFP3, CAND1, NUS1, ASCC3, SAP18, C12orf56, NDUFB8, PMAIP1, ZNF461, HPS3, GOPC, SCARB2, ZBTB49,
C1orf35, SLC35E1, DECR1, SLC6A4, SHARPIN, LOC81691, LOC100506994, TRIT1, LOC100131094, ALKAL1, BUD13, HTR1A, SYTL2, DHODH, VMA12, LAMA2, URB1, NOP53, ERH, FAHD2A, ENTREP3, RNF24, TRO, OSBPL7, SEMA7A,
FAN1, RNF181, NALF2, GORAB, LPCAT4, TUBGCP4, GNAL, NF2, PTCD3, FGF8, PCGF1, TWF2, KLF5, ATP6V0A1, PDE7B, GON4L, KIAA0513, ANKRD31, ABTB3, EPN3, NEMF, FCHO2, CLDN19, PABIR3, SYNPO2,
ZNF48, GGA2, LOC643669, RHPN2, PTPN14, ZBTB26, ZNF17, COL5A1, HSD17B7, MLLT1, PGAM5, PKHD1, GPBAR1, BAZ2A, LOC728392, ATP6V1C1, CNIH4, ATP11B, FIMP1, POMT2, GPRC5B, LCAT, CCT3, ERBB2, KANK3,
MIR107, CAMK2G, BOK, LOC144481, MSH6, CYB5R5, ARHGAP29, TMEM260, IER5L, NCAPH2, GOLGA1, DFFB, ZDHHC8BP, ABT1, TTF1, SOWAHD, XPC, ESRRA, MIR1251, TBC1D2, PLXNA3, MIR2110, MIR760, KIF11, RUBCNL,
TRIB2, PSMB6, RAD51B, ENO3, NDUFB5, CEP19, DEPDC7, COPS9, APOBEC3H, DUSP10, BTBD10, XPO5, SPAG5, PRKY, FBL, DAB1, DRC4, TIGD3, ZSCAN21, NMD3, MRPS28, MADD, PDCD2, SNCAIP, SLC20A1,
EED, PRKACA, LOC401397, UBXN6, TCEAL7, HSD17B7P2, TEF, IKBKB, ZNF799, NPM3, PRDX4, ATG2A, CWC22, NELFB, PLRG1, PRH1-PRR4, ETFA, TPX2, ZNF491, ADAP1, EIF2B1, YIPF2, SNORD138, FBXO31, USP8,
MIR4453, CX3CL1, SRFBP1, CCNE1, EFR3B, ADPGK, IWS1, ZBTB16, ZFYVE16, TMEM184A, ZRSR2, MECR, SEC61G, ZC3HAV1L, KCNE3, CCS, HAUS3, GBA1, CTU2, SLC35G2, SLC25A30, ATF7IP2, MACC1, ADAMTS14, EPG5,
KDM6A, TBCB, SLITRK2, MMUT, DIS3L2, CMC1, RNMT, E2F7, TIMP2, FAR1, SSC5D, FAM13A, RAB18, CEP55, ZBTB17, COL2A1, CST3, PITPNB, TESC, ALKBH3, APMAP, AGPS, C2orf78, NMB, HTR7,
RAB11FIP3, SNX27, GPR3, AMDHD2, LOC253039, SFMBT1, NR1H2, LOC389033, ADGRL4, TMEM134, GPR75-ASB3, ITSN2, CCT6B, PKP1, ZNF287, PDYN, ZNF264, UPF1, ZNF346, COPB2, POLA1, ZNF474, NDUFB9, KIF9, ENDOD1,
TAOK2, BCL2L2, BTBD7, ZNF324, MIR637, CEP72, CHRNB4, SPATA33, MOGAT1, ABL2, N4BP2, WDPCP, TIMM22, CALCRL, PKMYT1, ADCK5, GAS2L3, PDK3, SEC23A, NGFR, UBE2T, ADAM19, VWA8, PLA2G3, RYK,
PLXNB2, NUDT9, TGFBI, HSPA9, SNTG2, LOC100130093, GBX2, NUP210, VDAC3, OLFML3, FBXO4, DHRS11, RIMOC1, SDF4, SASS6, SLX1A, MYBL1, KIAA0825, DNTTIP2, ACBD3, RFC4, RNF115, LCN10, INTS3, SLC35G1,
MN1, KRTAP10-7, BAMBI, TMEM214, ARHGEF18, PDGFB, SPAG1, UBE3D, LOC100505648, ANKRD13A, STIM2, PSAT1, DNM1P46, DYNLT5, MPHOSPH8, RDM1, CCDC7, MLXIPL, NFKBIL1, ACTR10, SERTAD4, GDPGP1, HTR2C, NPTX2, DTWD1,
PCDHB1, SLC48A1, RWDD2B, CA8, VDAC1, PRDM1, LRRIQ3, RBM42, CAMK1, CAT, ZNF71, AASDH, TLR5, VPS26C, ZNF770, LDHD, RAD52, FYN, DHDH, CACNA1B, UBE2Q2P1, MKRN2, IGDCC3, ARHGEF10, KDM4C,
EBLN3P, ACTR6, RNF26, DGCR6L, SMIM11, ARHGAP23, DECR2, WBP11, PROSER2, ZNHIT3, TRIP13, GSTT2, TRPA1, PALS1, SPATA4, MRPL24, ALG6, GJD2, SPC24, SDHA, TTBK2, HLCS, EFNA5, CTNNB1, BNIP3L,
ASB16, SYPL2, LOC730102, ZNF684, PRPF3, OR7E12P, RAD54L, COCH, PISD, PKDCC, CIB2, CWC15, GNA11, FPGT-TNNI3K, RNF113A, DUSP22, RAB19, TRAPPC13, EIF3H, MRI1, SGO1, PRRG4, TCIRG1, TFAM, SNORA33,
GTF2H2B, PIP4K2C, PRSS53, ZSCAN30, STK16, EIF4G3, GPR63, LOC100507299, EIF3M, PPP2R3B, SNORD16, CDKN1A, NUDT16, FOXS1, CYRIB, TBC1D19, HSCB, MIR449C, TRIM52, EDEM1, LOC100505549, ATP8B2, CCDC12, GPKOW, CHST12,
SREK1IP1, ATP6V1E1, TPD52L2, SELENOO, RB1CC1, TSFM, TECPR2, PEA15, USP53, UBE2E2, SPA17, LINC00472, PARK7, RALGPS1, ARFRP1, MIR133A1, ARID5A, TARS2, CFAP43, FANCI, ZPR1, CASTOR3P, ISOC1, NUDT16L1, RSU1,
GLT8D1, RANBP6, LONP2, MELK, NAP1L6P, IGFBP6, TATDN3, NOB1, ZNF26, KIF18A, GORASP1, POLR3A, SAXO4, GDI1, TBCCD1, COA3, SLC30A6, HOMEZ, RNASEH1, NUSAP1, FKBPL, BMP2, RBM38, USP45, CLCN3,
PGLYRP1, EPHB1, FGGY, RALGDS, MED8, TMEM43, ASPH, MAP3K14, MARCHF2, C19orf25, UBE2F, SLFN5, KLHL26, MRPS24, BNIP3, GNGT2, LRWD1, TRIM11, PRCP, GLRA3, GGT7, RPRD1A, SMIM26, MARCHF6, SERAC1,
ANKS1B, C3orf80, ZNF83, MIR4322, CKMT1B, CERS5, ZNF658, AGFG2, MFN1, DBI, ZNF416, ARPIN, MATCAP2, TNFAIP6, NDUFS6, TXNDC11, FLVCR1-DT, PI4K2B, TMEM53, NPTXR, NKPD1, SNX19, PCDH19, CDKN3, SIKE1,
SAMHD1, EML1, TMEM161B, RGS16, ZNF808, UHRF1, FOXL2, CHPF, MRPL23, CMTM8, PRPF19, ZNF484, DDHD1, TOGARAM1, EIF3L, PHOSPHO2-KLHL23, EIF3K, RAB25, FLJ39080, COPG2, ZDHHC1, SLC67A2, FASTKD5, DCP1A, ABCB7,
SNRNP27, ISG20, MIR212, ATP6V1G2, NLGN4Y, MRPL15, DIO3, ENY2, HERC5, POU3F4, C2orf69, LHB, PIK3C3, ZCCHC4, SLC51A, RCOR1, IL6ST, TMEM41B, PRMT7, SUPT5H, PTGR3, CDCA5, SLC35F6, VPS29, PLPBP,
RIN3, FZD8, ZNF674, VIRMA, ERCC6, KLHL4, NAT9, RNU5E-1, NSMCE1, ZNF585B, PAG1, GREB1L, NSMCE2, ANAPC1, TMEM89, EEF2K, SNORD116-19, CRISPLD1, USHBP1, GIPC1, SUV39H1, RLF, MANSC1, CPXM1, BRPF1,
SRSF11, QTMAN, LAP3, CCDC87, NDUFAF8, N4BP2L2, MRPL50, HMGN1, INTS14, LOC100506713, EXO5, CENPL, OLA1, R3HDM4, GABRA3, SNX22, USP13, CARINH, LONP1, NEO1, PRR13, OAT, TP53I3, VCPKMT, TRPM3,
LCA5, BARD1, ATP10A, EPHA4, FSIP1, DIDO1, ELAVL4, INTS9, SNORD36B, GOLGA8CP, POGZ, GTSE1-DT, CPEB3, CRISPLD2, ZNF596, PPIC, MTERF1, NAP1L5, LOC91149, COA5, DDX51, TCF25, CC2D2B, PDXK, ACBD4,
SACK1B, LOC644656, ANKZF1, ATR, POLDIP2, TOMM22, KCNQ2, COPE, AP5M1, COMMD7, ZNF707, PSMG4, AK1, GDAP2, LOC257396, RABL2B, ARMC6, CTAGE7P, UBE2A, TBL1X, LOC100130238, KIF5A, EIF5B, CCNT2, PDCD6,
HARS2, TWNK, CPVL, GSK3A, CALHM5, MTNR1A, AP5Z1, ZNRD2, CDH10, CBFA2T2, TTC27, ADPRM, DNALI1, IL17RC, ADSL, COL11A1, NCAPG, CRYGD, AGAP2-AS1, MXI1, ZMPSTE24, LOC391322, STC1, HAPSTR1, PSTPIP2,
KRR1, TMEM47, COMMD4, CETN3, INTS4, HAPLN1, DIAPH2, TEKTIP1, IQCB1, TMUB2, DLST, LYPLA2, SUPV3L1, ZCCHC3, LOC100130522, CFAP44, ZNF486, TKFC, GMDS, TNFRSF10C, SPIN1, NR6A1, RANBP2, MMP17, DNAJC25,
ZNF780B, RTF2, MSTO1, NRM, MKX, UNKL, NUP133, UEVLD, COQ8B, ACAT1, MINDY4, CILP2, RASSF2, PGGT1B, ZMYND10, ITGA3, FBLIM1, TRAPPC2L, ADAMTS7, LOC147646, HIF1AN, INTS1, WIPI2, RNF185, ENO4,
NRROS, CHGA, SLC10A7, COTL1, LOC285484, MICOS10-NBL1, CACNB1, ADARB2, F3, AKAP13, GLMN, FGF7P6, RBM27, PABPC1L, PTPN1, LPCAT3, SDCBP, NRN1L, CSRP2, ATP5PO, CHUK, NHLH1, CSF1, ESPL1, RNF215,
FGF13, TMEM259, FNBP1, CFAP100, SLC6A3, CDPF1, ARL4D, SNORA31, GPC5, CHMP1A, TM6SF2, TMEM65, CASC2, THADA, TAF9B, SYT13, SNORD49B, DTL, YTHDF3, CSNK1G3, TSLIG3C, TUBB2A, FHAD1, VSTM4, SHFL,
ARAP2, ACSM3, MOGS, OSBP, C1orf54, CEP70, PIP4P1, GPX8, PSMC6, MLLT10, ADRA2A, SAT1, IFT122, MRPL21, NUP85, PPP1R14A, CCDC51, ERLIN1, OGFOD1, WDFY2, TAF1, CHRDL1, PTGES3, SDHB, FAM215A,
HASPIN, ZNF718, TMED7-TICAM2, MDN1, SLC19A2, SPRY1, RUSC1-AS1, ZBED5, FSAF1, PKDREJ, LOC100507173, GRIA1, C11orf91, MIR522, ZNF528, SNRPB2, THAP6, C2CD4B, F5, ECH1, HEATR1, CD164, OGFRL1, EHHADH, TENT4B,
S100A13, C1orf94, KCTD21, MOB4, ATG4C, CKLF, LYPD6B, GEN1, DNAJC10, MSRB1, CCDC138, CIP2A, TCFL5, MAP2K2, FCF1, COG8, RPUSD4, KCNJ11, TMEM97, ACP2, TMEM177, LRRC8C, CXCL1, ABHD14A-ACY1, FOXJ3,
MALT1, TFB1M, OCRL, MORC4, RAX, SS18, SLC17A9, MARS2, LOC645166, TEX9, ANKRD10, YLPM1, PITHD1, CPTP, ADAMTS10, CKLF-CMTM1, SLC35B1, USP49, MYO5B, POLG, MIR512-2, TTPAL, SLC38A10, SLC27A5, INPP5A,
ZDHHC5, PTTG1IP, EFHD2, CTDP1, ZNF529, FERRY3, SNU13, TNS1, FLJ23867, CTSLP2, POLR2B, ZNF821, DNAJC27-AS1, D2HGDH, LTV1, PCDHB5, KIF18B, GOLGA6L6, SMYD4, RAB6A, TUBB4A, HNRNPA3, NIPA2, LNPK, TRIM25,
TMEM205, KLHL18, TNS3, UBP1, ZFP82, COQ4, ARPIN-AP3S2, LOC100130691, ZNF660, TSPYL2, ORC3, LOC282997, PLAU, KIAA1210, MIR4785, SYNRG, RAP1A, CHMP4B, C21orf91, DNTTIP1, KLHL22, CHCHD10, EOLA1, LINC02389, GFM1,
DCAF12L1, NIT2, TNRC6A, TUBB6, EVC, RPGRIP1L, PBX2, CCNJL, ST8SIA4, SORD, KPNB1, KXD1, ALDOC, ACSL1, NUMB, ZNF525, U2AF2, CAPN13, PHF14, FEZ1, MIR423, GNB1L, PARP14, HTT, RABEPK,
HDAC5, RASSF5, F13A1, KCNK10, MTM1, ZNF101, STX12, SKA1, HPCAL1, SNORD116-17, PACS2, AZIN2, FAM86HP, URB1-DT, RAMAC, METTL5, SGPL1, LOC100506409, IGDCC4, PCDH10, CHD8, GADD45G, FLJ35024, MIR320A, CENPH,
MIR3928, ITPRIPL1, LAMP1, ZFP69, EPHB3, MIR9-2, ZNF512, ATPAF2, FBXO45, SWAP70, C22orf23, RTL4, DOCK8, ZC3H7B, DDX60L, USP39, FKBP14, DDX39A, TMEM234, UAP1, UBAP1, TBC1D10A, ACAA1, GEMIN4, FBXO7,
FUT9, NGRN, TEKT4P2, CKAP4, ZNF25, ZNF133, PPP1R2B, RASGRP4, GLOD4, FGFR3, C11orf68, POLR2J, TOR1B, TMEM184C, TMPRSS13, MAFK, SNX18, SNORD6, SH3GLB2, WASHC5, PPP3CC, ATF5, RNF167, MPHOSPH6, MRNIP,
MDM4, CECR3, CD164L2, LOC728323, FLJ22184, SYN2, ORMDL2, NCK2, SRP68, CHAMP1, TEX264, TSR2, NUCB2, FNIP1, MICALL2, GCC1, MBOAT2, ZNF12, MAEA, MIR210HG, DDX21, PPIE, KCNC4, APOBEC3D, KNL1,
PLEKHH1, ASIC4, KCNIP2, MIR18A, MAP2K3, ADAMTSL4, UBR3, SLC71A2, LTA4H, SEPTIN10, CILK1, ZNF45, ANKFY1, NOD1, PPP4C, CADM4, UBFD1, GPD1, NRDC, NRXN2, MOB3A, DARS2, HIP1R, EFR3A, TTC28,
BRCC3, PITPNM1, MAN2B1, CYB5D1, RTKN2, SLC25A4, GRHPR, THOC2, CCDC28A, SUFU, ZW10, ZNF197, TMEM51-AS1, ATP5IF1, THAP10, PMS2, DIMT1, MRTFA, SAMD12, ARFGAP1, LOC100505894, RRM1, RNF166, ZNF347, DCLRE1B,
TEFM, F10, SIK1, GOLPH3, NHERF1, METTL14, SLC25A53, C12orf60, L3MBTL1, BBS10, SAMM50, DRC1, EXTL1, ZNF300, ALKBH1, NDE1, ATP8B1, SNX13, WDR31, SNORA44, ATP8B5P, GEMIN8, RIPK2, LOC100131067, MFSD12,
PSMA3, THOC1, GABARAP, PGD, ASB1, NOTCH3, MCU, LOC439994, CLCN7, JAG1, MTHFD2L, TNFSF13, OR3A3, C1orf210, ZNF691, LINC00954, SPATA20, ORAI3, TTC9, DCPH1, PAK4, UBE2S, NOL10, GNPNAT1, ZDBF2,
TBC1D2B, DHX8, TIPRL, C10orf95, CZIB, SFXN2, GALE, SNAPC1, ARPC3, CPNE5, UNC5A, NXPE3, LZTFL1, IKZF3, FAM199X, LOC440288, GOLGA8F, INSIG1, CIRSR, RGS9, DNAH14, NEK2, ZSCAN16, SPPL2B, DHRS12,
FECH, FBF1, TMEM45B, RASGRP1, GSTZ1, TMEM14B, TIMMDC1, DPAGT1, CTTNBP2NL, PABPC1L2A, MIR4252, MYL12A, IRGM, MAP4K3, LOC100505624, LOC284408, IQGAP2, IFT56, SHISA4, SLC16A2, ELAC2, NAA80, S1PR5, THAP2, CCDC24,
THOP1, FTH1P3, RPF2, DLGAP1, CDC42SE1, RINL, ZNF433, SMIM15, RPL9, CTTN, SUPT3H, LRRC15, NOC2L, TRIM32, ANKRD19P, ZNF440, MRPS26, KAT6B, METTL16, FAM110C, FRMD6-AS1, HNRNPH1, CATSPER3, COL6A1, LSAMP,
G2E3, ZCCHC8, LOC100129961, SURF2, SRP14, MRPL43, PPIL6, TAC3, APBA1, SNORD126, LRG1, DEPDC4, MINDY1, LOC729176, KIF21B, SIN3B, SLC22A17, CSTPP1, RPS6KC1, MYO9A, LOC100505806, HOOK1, MFAP3, POLR2F, TMEM186,
SPRTN, CD274, SMG9, PHF6, E2F6, GFM2, FPGT, PKM, RAB10, C3orf70, LTO1, ATP6V0D1, ICMT, RPLP1, ATXN2, TERF2IP, PDIA5, CCDC174, DYNC2I2, SYT17, MICOS10, TMED7, DRC2, DSG2, SNX3,
GAL, FOXP4, FUZ, TBL1XR1, AZGP1P1, EMC2, LOC729234, TRIM56, SCAP, OAZ2, CCDC9, COX17, HNRNPA1L2, PNPLA5, MIR4505, ECHS1, RAB2B, DNAH11, MEX3A, MRPS31, DDX54, NT5DC2, FBXL20, PCDH8, ZNF611,
FKBP7, TBPL2, OPCML, LOC100133991, LOC254100, CCNK, UQCRQ, KHDRBS1, ASTE1, RAB28, SIAH2, VPS33B, PIF1, THSD1P1, RNF144B, PHTF1, OGFOD3, LOC400891, ZNF740, BRCA1, RAPH1, ADA, SENP2, BBS5, MGMT,
UFSP2, ZSCAN1, SCARNA11, NOSIP, ZCRB1, SAP30, NEK5, MIAT, DDX24, LOC642852, SMIM8, RTTN, RSPH10B, DNASE1L1, CD40, RAB5A, KCNG1, GRIA4, GNB4, HORMAD2, ALKBH2, FGF19, CRB3, ZNF620, PCDHA10,
YBX1, C1QL4, DDA1, COL1A1, CCDC32, ETV7, BRICD5, GOLGA8G, ZSCAN22, DEF8, KIAA1958, ZNHIT6, ATG4D, ZNF175, TCHP, FER1L5, PIP5K1C, CDCP1, KCNMB4, ZNF680, PCDHB3, INTS13, MCMBP, DAW1, OIP5,
FXR2, POLD4, UBE2F-SCLY, DNAJC28, NSUN6, SLC71A1, STARD5, SNORA63, SEC22A, HIGD2B, GMPS, UBE4A, HTRA3, SLC2A4RG, CDIN1, GPR75, BLOC1S6, MIS18BP1, SLC17A8, MBNL2, OSBPL11, PRX, GFOD2, UPF3B, EFHD1,
URGCP-MRPS24, PEX12, MXRA5, SFXN4, GSTM4, TSR3, DNPH1, PRPF4, TCF15, HSD17B11, LOC100289495, ENAH, FBLN2, BCAR3, MIR1272, SNORA28, ARMCX4, ELAVL3, BMPR1B, CNTNAP3, TMEM14A, BTBD3, MMP23B, NCAN, LOC440356,
LOC100506844, EXOC2, RAB27B, TMEM50A, ZNF615, SLC39A8, HERC6, SRP19, NUDT12, NOL6, JPH4, DLEU2L, RBM45, NUFIP1, FBXW10, LIN7C, LRIF1, CRAMP1, EBP, SLC16A10, WDR89, BASP1, ZNF833P, NDUFA3, ARL2-SNX15,
ENPP1, PPP4R3A, PRKAA1, ZNF510, MOCS2, DISP1, B2M, SMG7-AS1, TRMT6, TOR3A, FAM193B, MOB1B, MIR3615, PHKA2, PADI3, SPAG8, H2BW4P, NT5C3B, KHDRBS2, EAPP, UNC13B, ATM, ACSF3, SAXO6, CTSA,
DNAJA4, SYN3, KDR, TNFSF9, C1QL1, MCTS1, HELZ2, ANKEF1, ITGB1, MEGF10, APLN, SPCS2, MBD6, TTC14, NSDHL, HINFP, PLEKHF1, SKIC8, ATP6AP1, OGG1, TMEM179B, EEF1D, GAS7, EFHC1, B3GNT3,
TONSL, LOC401588, CNOT3, LRRC8C-DT, LOC153469, TMEM267, LSM11, PSMA7, TOMM7, COQ5, SLC31A1, KDM4B, RNU6ATAC, CCDC80, DRC7, CPOX, DAZAP1, HES1, RSPH10B2, CDK5RAP1, HEMK1, ZNF35, TM2D3, TRIM5, GBA1LP,
GPAM, ZNF784, SOX3, ENGASE, ZNF165, TMEM150A, MARF1, COL6A4P1, AHSA2P, RPE, LOC100287765, FHIP2B, GFPT2, MFSD2B, SNORD116-25, C1QL2, RARS1, YJU2B, GUCD1, LOC100288432, WDR70, EFCAB12, NOC3L, RAET1G, NANS,
NPHP1, CAGE1, RPAP3, LOC100507466, CNFN, TRAPPC4, LOC440600, PAF1, LPAR4, PYGL, ZNF205, SASH1, CIMAP3, PCDHGB6, NHLRC1, GPATCH4, MON2, TRMT1, ATP5MG, TNFAIP8, SART1, MPLKIP, NIN, CCDC13, SNX7,
SMPD1, HSP90AA1, DCTPP1, NADK, PAPSS2, NHSL1, SHC3, CSTF2, COPS6, INPP4A, SPOCK1, DKK1, LRRFIP2, CFAP20DC, PDGFA, PTPRU, TMSB15B, GNS, MYNN, PI4KA, PDZD8, NXPH3, CAMK1D, CEP192, GLRX3,
NQO2, PPTC7, NCK1, LOC643770, SEPTIN7P2, BDH2, AIRIM, RPS27L, SERINC1, TRIM8, CALM1, NOP10, SDHAP3, SPATA24, SLC27A4, RTL9, PSMD2, PPP2R5A, AIM2, TRIP4, CCDC121, CSTF3, MARCHF5, MGST3, NDUFAF1,
EFCAB10, LOC387646, TTLL13, LAS1L, MYO1C, KCTD5, ELP3, USP25, SYCE2, CRACR2A, PARP11, SEZ6, TRMT61B, SYK, SAMD4B, LTBP3, KCNK5, IGSF1, KISS1R, FAM3B, TMEM169, EYA3, PRORSD1P, OSTM1, CEP85,
H3P6, AP1B1P1, PPP3CB, ATG101, KCNH8, MRPL37, TTC33, WASF1, LOC100288428, MBP, CXorf38, EOMES, MIR339, PIM3, COPG1, WDR44, WASHC4, ARRDC4, MAST2, FKBP4, CABLES2, ALDH4A1, VSTM2L, CHST13, ATP5MK,
WDR35, POLR2D, PSMA6, AMN1, CCNYL1, INTS5, NRBP1, DCAF10, SPTAN1, CRYBB2P1, LHX5, ARNT2, SPICE1, CHCHD1, RHBDD1, SRRM4, PIP5KL1, RHOA, ATXN7L3, DRG2, FNDC7, C11orf58, HDHD2, ANO3, SLC35F3,
SRGAP3, IL10RB, GPR157, C3orf38, DYNLRB1, PPHLN1, ARMC9, ZKSCAN4, RPL30, ZKSCAN8, RAB33B, TRAPPC12, NRG2, B9D2, DCAF17, UQCRC2, NAA25, SPEF1, XRCC6, HDGFL3, ITGB3BP, HAPLN4, LOC100289341, ARAP3, RANBP10,
SP2, CIT, ALX1, SKIC3, PRR14, SPTLC1, ABHD13, USO1, GPR139, GRM7, UCK1, GSTM1, SGCB, GHRL, PITPNA, POP5, XKR8, NAA35, CCDC183, UBL5, DLEU1, SNORD58A, ADAMTS17, STMP1, ZNF295-AS1,
CCDC43, EIF3I, TBC1D7, SMIM7, ZBTB40, ACER3, APPL2, DRG1, ECE1, OTUD3, CAMSAP3, TRAPPC11, PUS1, SMOX, WNT9B, H3C11, POLR2L, ARRDC2, PDE12, AMFR, TNRC18, POMT1, MARK3, LOC100506866, ZNF335,
ZBTB4, MIR22, ZNF211, FBXO43, SELENOP, VAMP4, ETF1, TMEM151A, MIER2, ANXA6, TAB1, PTAFR, ZFAND4, CAPS, PLS1, TIMM10B, FAM219A, RGP1, ATL3, USP21, MAPK13, SLC25A27, CCDC88A, ENTPD7, LGALS8-AS1,
TIMM10, ZNF568, ZNF350, PLK5, TIMM17A, TRAPPC5, AP3M1, LOC550643, TMEM232, TMEM86A, GCC2, LEO1, CSGALNACT2, HAP1, SMARCA4, ETS1, C1orf50, MMP3, PFKL, MED31, NCOR2, ABCC5, ERCC6L, STX5, PKNOX2,
COQ9, LYRM7, FAM229B, ZNF706, COL14A1, UBE2C, PDSS2, ZNF565, ZNF14, CDC14B, CCDC61, GLRX5, ZNF829, ARSG, SCARB1, LOC440173, FAM111B, GSTT1, DCAF5, SLC35B3, ZNF445, NDOR1, MCAT, MRPS17, CHLSN,
RFT1, LOC645676, DLL4, ZNF385B, LIMA1, LETM2, TMEM39A, GET1, CDR2, SNORD82, WASHC2EP, GNG7, SNORD18A, CKAP2L, MEF2B, GPX2, NHLRC2, FLJ37035, SEMA5B, MZT2B, LSMEM2, WFS1, PUS3, NSMF, ANO5,
AKR1A1, URM1, FAAP24, FABP7, TCTN1, SELENOS, SLC9A5, PIAS2, LOC440434, HELQ, ZNF470, SBK2, PDSS1, DELE1, RASA2, ZNF141, CRB2, WDCP, CPAP, LOC728024, ZNF502, AGL, LINC00574, PCDHGA10, FAM120A2P,
LYSET, SH3TC2, CFAP97, RPL22, CYP1A1, UTP23, NOCT, IFI30, FAS, TCL1B, HDIP1, RIN1, CEP131, KIZ, MCM10, GOSR2, ESCO2, SLC35D3, HELLS, STAC, TOR1A, RABGGTB, RBM23, TRAIP, ZNF511,
UBE2J2, MRC2, SLC19A1, LOC401052, ZNF226, PANK4, SERPINB9, AOPEP, TOR1AIP2, ZDHHC7, MED4, DDX27, CARD10, FBXW2, VPS11, GNB5, THRB, POLR2K, HAS3, GPAT4, UNC93B1, FAM222A, TMEM154, DNAH6, PGM1,
TEAD4, NCOR1, KIF3C, ARHGAP11B, ZNF513, ACRBP, MAP3K12, PRMT1, MIS18A, PLEKHB1, SCAMP1, LOC100379224, EPPK1, ATP5F1C, TRPV4, DCTN3, CD44, GLIPR2, GRK2, PHOX2A, DPYSL3, SNRNP48, JRK, CCDC107, CALCB,
ATP13A1, RALGAPB, HS1BP3, PABIR2, CHSY1, SNX4, USP35, MBIP, RIDA, SLC25A23, GOLPH3L, SH2B3, ARSI, ZNF559-ZNF177, MICU3, GATC, ARMC1, POLR1C, FOXN3, NSUN3, MED21, GLYR1, NLRP14, GAD2, MAVS,
MPHOSPH10, PHOSPHO2, VEZT, ZNF526, MED28, MAD2L1BP, PIGH, TATDN1, VPS8, NUP50, LHFPL1, LILRB3, HYDIN, PLAGL2, BTN3A1, GCDH, RAB12, AMACR, CDC26, MIR600, NDUFAF5, TMEM220, LOC100505826, MT1G, DISP3,
ZNF16, SF3B1, RRP1, USP30, TAFA4, EXOSC2, FAM43A, ZNF621, HAAO, ZFC3H1, BOD1L1, PPP1CB, DDX47, GPX5, SLIRP, PTPN3, CLTB, GNG2, CKMT2, NENF, RNF220, ACAD10, VWA5A, NXF1, YAE1,
SLC8A2, TLL2, PCSK2, PCDHB13, KRIT1, C6orf52, PRRX2, VPS39, FBXO27, MYO5C, EOLA2, PRPF18, PIK3CD, TRPC6, NEU3, FREM2, DPH6, LTN1, TMEM120A, DNAJC4, UQCRC1, RNASEK, NBEA, FAM114A2, TMEM141,
UGGT2, MIR4707, TAF2, ZBTB47, FAM66C, NDUFB6, EFHB, PURA, MAGEL2, PEPD, RAD1, NDUFAF6, ADPRHL1, CTBP1, DNASE1L2, NUTM2G, STK10, DNAJC25-GNG10, CES3, PTRHD1, RPL36AL, TRMT44, RHOJ, TAFA5, ABHD17C,
ANXA11, GPR83, JPX, LOC100505738, SFRP1, SUOX, GNG10, SMC6, FAM234B, GSN, ZNF304, SMC1A, CCDC127, UNC5B, RFXAP, ADAMTS5, CHRNA9, ZNF503, CNOT11, SEC23IP, C16orf95, EXOC8, MLF1, HIF1A-AS2, ERLIN2,
SEPTIN8, CWF19L2, TIMM50, RILP, CHST8, LOC653501, RHOC, PER1, CNOT9, LSM7, ITPA, UBR4, UBR1, GJA4, SYT2, ACBD5, LY6S-AS1, AIFM1, DOK4, SOX10, COA6, NPRL3, SNORA84, PLEKHM1P1, BBS1,
EXOSC1, ZNRF3, RBM18, LRCH1, LOC100506668, TCEANC, GNAI2, LOC100506795, TRIAP1, ABHD12B, SS18L2, GCNT2, WDR55, IDUA, D21S2088E, USP2, ELK3, NDUFA1, PIK3R2, DNAJC27, TOP2A, EHD2, OSR1, LOC100287036, MELTF-AS1,
TIGD4, CDK11A, ASTN2, MNMIP1, MEGF8, STKLD1, FBXL7, AUNIP, TUFT1, IFNAR1, ZNF396, LRRC8E, ENOSF1, ZNF663P, SLC6A11, SOD1, KCNQ1OT1, RNGTT, LRRC34, MYCL, GFPT1, TNFAIP3, PBK, C15orf40, EDC3,
STRBP, EXOC5, BBS4, DTX3, SPAG16, SPATA2, PARPBP, CCNI, GOLGA6L1, TAF1A, RNASEL, UBXN1, COX11, ATRIP, SLC25A16, EIF3F, MTRF1L, MIR3197, PLEKHG5, RSPO1, MMP15, LAMB2, GTF2H2, IDI1, CPSF1,
YWHAB, ZNF397, EML3, LRPAP1, HJURP, FSBP, LRRC40, FNDC4, HLA-L, FGD4, TFIP11, SFMBT2, MRGBP, BDKRB2, EXOC3-AS1, OTUB2, IZUMO1, ANAPC16, LYAR, C19orf81, REPS2, MAP7D1, CAMK1G, LOC654342, LOC645513,
RNU5D-1, SPSB1, VASN, DEF6, CSRNP3, MFSD1, POLR2C, IFT46, TMEM131, NSF, ZNF106, CCDC102A, CCDC126, WDR83, PCMTD1, ARMCX2, ZNF619, HIC1, SCRN3, TRIM37, CFAP20, ULK1, MAD1L1, HSP90AB1, LCORL,
MIR1226, CC2D1A, KIAA0319L, EMID1, MYCBPAP, RDX, SMOC1, TEC, ELP4, INTU, TMEM192, PKP3, GBF1, FBXO42, GOLGA8EP, LOC100127983, MTRR, CFAP36, BCL2L13, PROSER1, ZNF764, FGF22, GNMT, FNDC1, FAM171B,
MIR7-3HG, SF3A1, CCDC6, MRPL44, GNPAT, EDC4, ATP6AP2, VSTM5, SAGE1, GNPTG, PLEKHH2, POFUT3, SPCS3, LDHC, POLR3GL, RHEBL1, CLCF1, TRABD, SDHC, AGTR1, TMEM126A, LYRM2, BCKDHB, SNHG10, ZNF382,
CASR, SMNDC1, RNASEK-C17orf49, PLEKHM3, PLEKHF2, SUSD3, PIEZO2, APBA3, SNORD69, SNX16, TAF15, RBMX2, RIPOR2, SIX1, GNL3L, RPL26, PSMD6, TMEM121B, PRMT9, IFI35, ZC3HC1, ZMYM1, RAB31, STARD8, RNF224,
AFF2, NCOA3, SAP30L-AS1, MAFB, NTF3, NSD1, NGF, POLR1A, KLHDC7A
